# PD018255

Organism: Homo sapiens
Source: Probes & Drugs

Targets (4):
- FFP: biochemical pActivity 4.05
- GPR31 (G protein-coupled receptor 31): agonist; biochemical pActivity 8.93
- LTB4R2 (leukotriene B4 receptor 2): partial agonist; biochemical pActivity 7.52
- OXER1 (oxoeicosanoid receptor 1): biochemical pActivity 6.3
